# Pml (promyelocytic leukemia)

Organism: Mus musculus
Source: TransmiR v3, ChIP-seq

Level 1: binding at a predicted promoter (17):
mmu-mir-101c, mmu-mir-12193, mmu-mir-12197, mmu-mir-1936, mmu-mir-3083b, mmu-mir-330, mmu-mir-5615-1, mmu-mir-5620, mmu-mir-5627, mmu-mir-6369, mmu-mir-6546, mmu-mir-6941, mmu-mir-6977, mmu-mir-7060, mmu-mir-762, mmu-mir-8105, mmu-mir-8109

Level 2: binding at a promoter supported by high-throughput data (54):
mmu-mir-186, mmu-mir-6958, mmu-mir-7115, mmu-mir-7090, mmu-mir-98, mmu-mir-6915, mmu-mir-707, mmu-mir-6541, mmu-mir-6899, mmu-mir-6948, mmu-mir-1894, mmu-mir-3535, mmu-let-7f-2, mmu-mir-29b-2, mmu-mir-6964, mmu-mir-3572, mmu-mir-3113, mmu-mir-6994, mmu-mir-29c, mmu-mir-6990, mmu-mir-335, mmu-mir-5122, mmu-mir-3064, mmu-mir-6998, mmu-let-7d,
mmu-mir-7a-1, mmu-mir-7237, mmu-mir-5133, mmu-mir-7031, mmu-mir-3084-2, mmu-mir-326, mmu-mir-8106, mmu-mir-5125, mmu-mir-7236, mmu-mir-140, mmu-mir-7652, mmu-mir-5618, mmu-mir-6914, mmu-mir-3102, mmu-mir-7117, mmu-mir-8098, mmu-mir-31, mmu-mir-3101, mmu-let-7a-1, mmu-mir-709, mmu-mir-148b, mmu-mir-6967-1, mmu-mir-7026, mmu-mir-5709, mmu-mir-1902,
mmu-let-7f-1, mmu-mir-704, mmu-mir-7659, mmu-mir-7029
